Organism: Mus musculus
Source: Gene Ontology annotations
Aspect: biological process
Evidence codes: IBA biological aspect of ancestor; IDA direct assay; IEA electronic annotation; IMP mutant phenotype; ISO sequence orthology

Genes annotated directly (18):
- Cbln4 (cerebellin 4 precursor protein): involved in, IMP PMID:25534236; IMP PMID:30679375
- Clstn2 (calsyntenin 2): involved in, IMP PMID:26171716
- Clstn3 (calsyntenin 3): involved in, IMP PMID:24094106
- Cntnap2 (contactin associated protein-like 2): involved in, IMP PMID:23074245; IMP (part of maintenance of synapse structure; occurs in pyramidal neuron) PMID:31141683
- Dag1 (dystroglycan 1): involved in, IMP (occurs in cerebellar cortex) PMID:40473926
- Fgf13 (fibroblast growth factor 13): involved in, IMP PMID:30679375
- Gabra1 (gamma-aminobutyric acid type A receptor subunit alpha 1): involved in, IDA PMID:27129275; IBA; IEA; ISO
- Gabra2 (gamma-aminobutyric acid type A receptor subunit alpha 2): involved in, IDA PMID:27129275; IBA
- Gabrb2 (gamma-aminobutyric acid type A receptor subunit beta 2): involved in, IDA PMID:27129275; IEA; ISO
- Gabrb3 (GABRB3, gamma-aminobutyric acid type A receptor subunit beta 3): involved in, IDA PMID:27129275; IEA; ISO
- Gabrg2 (gamma-aminobutyric acid type A receptor, subunit gamma 2): involved in, IDA PMID:27129275; IBA; IEA; ISO
- Hapln4 (hyaluronan and proteoglycan link protein 4): involved in, IMP PMID:30125937
- Lgi2 (leucine-rich repeat LGI family, member 2): involved in, IMP PMID:30679375; IBA
- Mdga1 (MAM domain containing glycosylphosphatidylinositol anchor 1): acts upstream of or within, IDA PMID:23358245; IMP PMID:23358245
- Nlgn2 (neuroligin 2): involved in, IDA PMID:22960622
- Npas4 (neuronal PAS domain protein 4): involved in, IMP PMID:18815592
- Plxnb1 (plexin B1): involved in, IMP PMID:23699507; IMP PMID:29981480
- Srgap2 (SLIT-ROBO Rho GTPase activating protein 2): involved in, IMP PMID:27373832; ISO

Genes annotated directly: involved in, IBA (7):
- Gabra3 (gamma-aminobutyric acid type A receptor subunit alpha 3)
- Gabra4 (gamma-aminobutyric acid type A receptor subunit alpha 4)
- Gabra5 (gamma-aminobutyric acid type A receptor subunit alpha 5)
- Gabra6 (gamma-aminobutyric acid type A receptor subunit alpha 6)
- Gabre (gamma-aminobutyric acid (GABA) A receptor, subunit epsilon)
- Gabrg1 (gamma-aminobutyric acid type A receptor subunit gamma 1)
- Gabrg3 (gamma-aminobutyric acid type A receptor, subunit gamma 3)

GO term: inhibitory synapse assembly
The aggregation, arrangement and bonding together of a set of components to form an inhibitory synapse.
Identifier: GO:1904862
Synonyms: inhibitory synapse formation
Parent terms: is a synapse assembly
